# rRNA base methylation (GO:0070475)

Organism: Homo sapiens
Source: miEAA, GO Annotations indirect mature

microRNAs (109):
- hsa-miR-100-5p
- hsa-miR-101-3p
- hsa-miR-10a-5p
- hsa-miR-1178-3p
- hsa-miR-1226-3p
- hsa-miR-1260a
- hsa-miR-1260b
- hsa-miR-1273h-5p
- hsa-miR-128-3p
- hsa-miR-1301-3p
- hsa-miR-130b-5p
- hsa-miR-141-5p
- hsa-miR-149-3p
- hsa-miR-155-5p
- hsa-miR-15a-5p
- hsa-miR-1827
- hsa-miR-188-3p
- hsa-miR-193b-3p
- hsa-miR-197-3p
- hsa-miR-21-5p
- hsa-miR-216b-5p
- hsa-miR-222-3p
- hsa-miR-26b-5p
- hsa-miR-27b-5p
- hsa-miR-296-3p
- hsa-miR-29a-3p
- hsa-miR-29b-3p
- hsa-miR-29c-3p
- hsa-miR-30b-3p
- hsa-miR-3119
- hsa-miR-3156-3p
- hsa-miR-3167
- hsa-miR-3192-5p
- hsa-miR-323a-3p
- hsa-miR-329-3p
- hsa-miR-331-3p
- hsa-miR-342-3p
- hsa-miR-34a-5p
- hsa-miR-361-5p
- hsa-miR-362-3p
- hsa-miR-3622b-5p
- hsa-miR-3689a-3p
- hsa-miR-3689b-3p
- hsa-miR-3689c
- hsa-miR-3689d
- hsa-miR-3692-3p
- hsa-miR-3929
- hsa-miR-3941
- hsa-miR-423-3p
- hsa-miR-4267
- hsa-miR-4436b-5p
- hsa-miR-4478
- hsa-miR-4633-3p
- hsa-miR-4643
- hsa-miR-4649-3p
- hsa-miR-4659a-3p
- hsa-miR-4659b-3p
- hsa-miR-4722-5p
- hsa-miR-4728-5p
- hsa-miR-4735-5p
- hsa-miR-4753-3p
- hsa-miR-4768-3p
- hsa-miR-485-5p
- hsa-miR-490-3p
- hsa-miR-5001-3p
- hsa-miR-5197-5p
- hsa-miR-587
- hsa-miR-590-5p
- hsa-miR-603
- hsa-miR-6134
- hsa-miR-615-3p
- hsa-miR-627-3p
- hsa-miR-6500-5p
- hsa-miR-6509-3p
- hsa-miR-6516-3p
- hsa-miR-665
- hsa-miR-6728-3p
- hsa-miR-6746-5p
- hsa-miR-6771-5p
- hsa-miR-6777-3p
- hsa-miR-6778-3p
- hsa-miR-6779-5p
- hsa-miR-6780a-5p
- hsa-miR-6785-5p
- hsa-miR-6791-3p
- hsa-miR-6799-5p
- hsa-miR-6808-5p
- hsa-miR-6809-3p
- hsa-miR-6829-3p
- hsa-miR-6836-3p
- hsa-miR-6851-5p
- hsa-miR-6874-5p
- hsa-miR-6875-3p
- hsa-miR-6880-5p
- hsa-miR-6883-5p
- hsa-miR-6884-5p
- hsa-miR-6893-5p
- hsa-miR-7106-5p
- hsa-miR-7160-5p
- hsa-miR-744-5p
- hsa-miR-766-3p
- hsa-miR-7851-3p
- hsa-miR-8485
- hsa-miR-876-5p
- hsa-miR-92a-3p
- hsa-miR-93-3p
- hsa-miR-935
- hsa-miR-940
- hsa-miR-942-5p
